GO term: steroid hydroxylase activity
Species: Mus musculus
Database: Gene Ontology annotations
Description: Catalysis of the formation of a hydroxyl group on a steroid by incorporation of oxygen from O2.
Identifier: GO:0008395
Synonyms: steroid monooxygenase activity
Parent terms: is a monooxygenase activity
Child terms with annotated genes: cholesterol 25-hydroxylase activity (1); steroid 11-beta-monooxygenase activity (2); steroid 17-alpha-monooxygenase activity (2); steroid 21-monooxygenase activity (2); cholesterol monooxygenase (side-chain-cleaving) activity (3); steroid 7-alpha-hydroxylase activity (4); testosterone 16-alpha-hydroxylase activity (8); sterol 12-alpha-hydroxylase activity (1); vitamin D 25-hydroxylase activity (4); cholesterol 26-hydroxylase activity (1); testosterone 6-beta-hydroxylase activity (10); vitamin D 23-hydroxylase activity (2); testosterone 16-beta-hydroxylase activity (6); vitamin D 24-hydroxylase activity (3); estrogen 16-alpha-hydroxylase activity (19); estrogen 2-hydroxylase activity (21)
Aspect: molecular function
Evidence codes: IBA biological aspect of ancestor; IDA direct assay; IEA electronic annotation; IMP mutant phenotype; ISO sequence orthology; ISS sequence or structural similarity

Genes annotated directly (6):
- Ch25h (cholesterol 25-hydroxylase): enables, IDA PMID:9852097
- Cyp11b2 (cytochrome P450, family 11, subfamily b, polypeptide 2): enables, IDA (part of mineralocorticoid biosynthetic process) PMID:1686470
- Cyp19a1 (cytochrome P450, family 19, subfamily a, polypeptide 1): enables, IDA PMID:1491788; IDA PMID:7669221; IDA (part of estrogen biosynthetic process; occurs in endoplasmic reticulum) PMID:8440194; IMP (part of estrogen biosynthetic process) PMID:9618522
- Cyp1a1 (cytochrome P450, family 1, subfamily a, polypeptide 1): enables, IBA; ISO; IEA
- Cyp21a1 (cytochrome P450, family 21, subfamily a, polypeptide 1): enables, ISS; ISO
- Cyp46a1 (cytochrome P450, family 46, subfamily a, polypeptide 1): enables, ISS; IEA; ISO

Genes annotated directly: enables, ISO (9):
- Cyp2c29 (cytochrome P450, family 2, subfamily c, polypeptide 29)
- Cyp3a13 (cytochrome P450, family 3, subfamily a, polypeptide 13)
- Cyp2c50 (cytochrome P450, family 2, subfamily c, polypeptide 50)
- Cyp2a12 (cytochrome P450, family 2, subfamily a, polypeptide 12)
- Cyp2a22 (cytochrome P450, family 2, subfamily a, polypeptide 22)
- Cyp2b10 (cytochrome P450, family 2, subfamily b, polypeptide 10)
- Cyp2c37 (cytochrome P450, family 2. subfamily c, polypeptide 37)
- Cyp2c38 (cytochrome P450, family 2, subfamily c, polypeptide 38)
- Cyp2c39 (cytochrome P450, family 2, subfamily c, polypeptide 39)

Genes annotated directly: enables, IBA (5):
- Cyp1a2 (cytochrome P450, family 1, subfamily a, polypeptide 2)
- Cyp1b1 (cytochrome P450, family 1, subfamily b, polypeptide 1)
- Cyp2u1 (cytochrome P450, family 2, subfamily u, polypeptide 1)
- Cyp39a1 (cytochrome P450, family 39, subfamily a, polypeptide 1)
- Cyp7b1 (cytochrome P450, family 7, subfamily b, polypeptide 1)

Further genes annotated to more specific terms (28):
Cyp3a11 Cyp7a1 Cyp8b1 Cyp27a1 Cyp3a59 Cyp2c65 Cyp11b1 Cyp17a1 Cyp24a1 Cyp2b23 Cyp2d22 Cyp2c67 Cyp3a57 Cyp2r1 Cyp11a1 Cyp3a16 Cyp2b19 Cyp2c54 Cyp2c40 Cyp2c69 Cyp2b9 Cyp3a25 Cyp2b13 Cyp3a41a Cyp2c66
Fdx1 Cyp3a44 Cyp2c68
